Organism: Homo sapiens
Source: miEAA, NPInter mature

microRNAs (41):
- hsa-miR-203a-3p
- hsa-miR-127-3p
- hsa-miR-19b-2-5p
- hsa-miR-96-3p
- hsa-miR-4282
- hsa-miR-33a-3p
- hsa-miR-337-3p
- hsa-miR-136-3p
- hsa-miR-190b-5p
- hsa-miR-1275
- hsa-miR-2110
- hsa-miR-4271
- hsa-miR-944
- hsa-miR-2116-3p
- hsa-miR-297
- hsa-miR-4307
- hsa-miR-149-3p
- hsa-miR-2052
- hsa-miR-2113
- hsa-miR-579-3p
- hsa-miR-190a-5p
- hsa-miR-7-2-3p
- hsa-miR-625-3p
- hsa-miR-581
- hsa-miR-124-3p
- hsa-miR-4255
- hsa-miR-4305
- hsa-miR-146a-3p
- hsa-miR-599
- hsa-miR-218-1-3p
- hsa-miR-3148
- hsa-miR-7-1-3p
- hsa-miR-637
- hsa-miR-4273
- hsa-miR-567
- hsa-miR-889-3p
- hsa-miR-26b-3p
- hsa-miR-19b-1-5p
- hsa-miR-513a-3p
- hsa-miR-19a-3p
- hsa-miR-2117

microRNA set: RPAIN
